Organism: Danio rerio
Source: ZFIN single-gene phenotypes, by affected structure or process
Aspect: biological process

Genes whose perturbation gives this phenotype (4):
- ntn1a (netrin 1a): (process quality) b1204Tg + MO4-ntn1a ZDB-PUB-120909-8
- cnr1 (cannabinoid receptor 1): (disrupted) WT + MO1-cnr1 ZDB-PUB-080408-12; (disrupted) WT + MO2-cnr1 ZDB-PUB-080408-12
- ntn1b (netrin 1b): (process quality) b1204Tg + MO1-ntn1b ZDB-PUB-120909-8
- robo2 (roundabout, axon guidance receptor, homolog 2 (Drosophila)): (process quality) b1204Tg + MO5-robo2 ZDB-PUB-120909-8

Phenotype: anterior commissure morphogenesis
Generation of a long process of a CNS neuron, that carries efferent (outgoing) action potentials from the cell body in one half of the cerebral cortex towards target cells in the contralateral half. This axonal process is a member of those that make up the anterior commissure, a small midline fiber tract that lies at the anterior end of the corpus callosum.
Identifier: GO:0021960
Parent terms: is a central nervous system projection neuron axonogenesis; part of telencephalon development
